TET3 (tet methylcytosine dioxygenase 3)
Homo sapiens, ChEA3 tissue library, prostate

Content: genes co-expressed with the factor in samples of this tissue

Co-expressed genes (300):
SEC16A, EP300, RREB1, PRR14L, MTCL2, SRCAP, CREB3L2, HIPK2, TRRAP, KMT2D, KMT2C, AFF1, SCAF8, NCOA6, KDM4B, SIPA1L3, MAML1, SHANK2, CICP14, MAML3, CDK12, SPDYE16, SRRM2, KAT6A, LATS1,
EHMT1, BBS5, PROB1, TNRC6B, USF3, LIMD1, SLC22A23, HECTD4, PLEKHM3, SPDYE2, SPDYE5, WDFY3, ZZEF1, INO80D, TULP4, TCF20, MLLT6, MTMR3, WNK2, KATNIP, KDM3B, RAB11FIP1P1, FOXK1, ZKSCAN1, DNAH1,
LIG3, SETD1B, MRTFB, ARFGEF3, RASEF, LRRC37A4P, SETD5, KIAA1671, PCDHGA11, HDAC4, EP400, ATXN7, CREBBP, BICRA, DOP1B, UBN2, SON, ZNF417, RP11-188C12.2, CHD6, RP11-5A19.5, ARID1B, PRR12, DTX2P1, RAI1,
TNRC18, MZF1, KANSL1, DIP2A, KIF13B, IRGQ, NUMA1, ZNF462, RBM33, ATXN7L1, VPS53, LMTK2, FZD5, SERINC5, SMG1P1, TMEM178B, PNPLA7, ZNF737, RP11-822E23.6, ZXDC, PTPRS, CABIN1, ZNF609, CYP2D6, ZNF701,
LRRC4, TBC1D16, BRAF, GRIN1, NR2C2, RC3H1, SYNRG, ANO7, RP11-192H23.4, HMBOX1, ALMS1, TET2, ZNF507, CCDC88C, SNED1, PHF12, SLC16A8, ACVR2B, PRR34, MCF2L, MAGI1, BRPF3, ANKMY1, GTF3C1, SMG1,
PHF21B, DENND11, RP11-274B21.1, UTRN, DOT1L, DDX17, PIGL, RBM12B, FAM120B, SMG1P3, MECP2, FAM193A, RP11-216M21.1, SLC26A1, DIDO1, COBL, KMT2A, MAU2, PCDHB13, AGO2, SAMD4B, BAHCC1, RBM47, ZNF407, FRMPD3,
NFIC, ZHX2, FYCO1, AVL9, SSBP2, KMT2B, RGPD5, PRRC2B, BIRC6, RP11-384K6.6, PCDHGB3, C2CD3, ZNF586, ZNF606, ARHGEF34P, HIVEP1, ZNF264, ZBTB16, RP11-974F13.5, RNF213, LRIG1, PCGF3, PER2, MGRN1, SHROOM2,
BICRAL, UVSSA, ZNF708, ZNF721, OGT, SPIDR, SLC38A9, YLPM1, BRD1, PPM1H, BLTP1, RALGAPA2, CDYL2, ZNF587, RP11-848G14.5, ERGIC1, TRMT44, ZNF587B, SNRNP70, ZNF608, HUWE1, AC005077.14, RAPGEF2, RGL4, EVC,
ASH1L, ERBB3, GOLGB1, SASH1, MSI2, FMN1, ZNF649, ADGRV1, WDR27, SPDYE1, ASPG, TLE3, IQSEC1, FNIP2, RP11-274B21.3, METTL21A, SETBP1, SATB1, ARHGAP32, TTC6, AFF4, GRHL2, CCDC149, GOSR1, SEMA4D,
CUX2, AGAP1, FBXL20, PARD3B, BCOR, ZNF275, PCDHGA4, KDM6B, GOLGA3, ZNF142, C15orf40, ZNF841, AFDN, SIK2, REPS2, NFAT5, RANBP2, PIKFYVE, SMG1P4, CLEC16A, CUX1, FBXL8, TAOK1, PKD1P6, SH3BP4,
MYO5C, AAK1, NUTM2G, EFCAB12, HOOK3, FARP1, ARHGAP8, ARHGEF38, ZC3H4, GK5, ATXN1, ATF7, RP11-452D2.2, NEDD4L, TRAPPC12, TAF4, ARID2, ZNF808, XRN1, ZNF875, GARRE1, ARHGAP35, CAMSAP3, WNK1, PRR36,
RALGAPA1, ZNF765, ZNF431, CFLAR, MED13L, ZNF814, NSD1, LARP4B, KIAA1549, TPO, TACC2, USP34, CLN8, GREB1, SLC22A20P, RP11-274B21.4, ZNF552, CPLX1, TMTC2, MIDN, PTPRN2, ZNF445, CCSER1, ARHGEF5, AUTS2
